Pathway: p73 transcription factor network
Species: Rattus norvegicus
Database: NCI-Nature Pathway Interaction Database, Enrichment Map gene sets
Note: members projected from human orthologs

Genes (70):
Abl1, Ada, Aen, Afp, Bak1, Bax, Bcl2l11, Bin1, Brca2, Bub1, Casp2, Ccna2, Ccnb1, Ccne2, Cdk1, Cdk2, Cdk6, Cdkn1a, Chek1, Clca2, Dcp1b, Dedd, Fas, Flot2, Foxo3,
Gata1, Gdf15, Gramd4, Hagh, Hey2, Hsf1, Il1rap, Il4r, Itch, Jag2, Jak1, Kat5, Mapk11, Mapk14, Mdm2, Myc, Ndufs2, Nedd4l, Nsg1, Ntrk1, Pea15, Pfdn5, Pin1, Plk1, Plk3,
Plpp1, Pml, Prkacb, Rack1, Rad51, Rb1, Rchy1, Rela, Rnf43, Serpina1, Serpine1, Sfn, Sirt1, Sp1, Tp63, Tp73, Tuba1a, Ube4b, Wt1, Wwox
